# FOXI2 (forkhead box I2)

Organism: Homo sapiens
Source: ChEA3 tissue library, upper GI
Content: genes co-expressed with the factor in samples of this tissue

Co-expressed genes (300):
RAC1P1, TPT1P1, TUBG1P, RP11-136C24.3, GAPDHP2, THSD7B, DCDC2B, RP1-97D16.1, RP11-416H1.1, LOXHD1, ACTN3, ADAM18, GRM2, RP5-1107A17.2, PPIAL4G, RP11-814E24.1, FAM120C, RPL7AP14, NPM1P46, NOTCH2P1, EN2, NKX2-1, CRYGD, UBALD2, MROH7,
RP11-307P22.1, BORCS7-ASMT, HMGB3P20, RAB23, CLYBL, RP11-415K20.1, LIN28A, PRMT8, PNKDP1, NPM1P8, NPM1P21, BTBD19, UNC93B6, AC073065.3, ZNF280C, ENPP7P8, ZMYM3, GUCY2F, RP11-90D4.4, SPATA2, HOXB13, POU3F1, CYP2T1P, ZNF609, GOLGA6L7,
RMND1, FKBP1C, RP11-883G10.1, HOOK1, PGPEP1, RPL22P11, RP11-697N18.1, TIGIT, AC013439.4, WFDC8, STX18, SNX27, SORCS2, STX2, HLA-V, SCN1A, BCAT2, DLGAP3, AKIP1, RP11-361M4.1, POU6F2, TXNRD3, UBA6, RASL11A, ST6GAL2,
EVA1C, SPATA33, RSPO1, NUPR1, MARCHF5, MTND6P18, PUDP, MRPL48, SLC1A1, RASL10B, PALS1, FAM181B, KRABD1, PITPNM1, PRRT1, FAM169BP, RPL23AP18, SLC15A4, UBE3D, ZNF226, AL353662.1, GLMP, MDC1, POU2F1, DLAT,
SMIM20, KRABD5, AC021106.1, EMC8, PNCK, TSGA10, SLC27A1, CSMD3, CCDC144NL, ABHD15, RPL21P17, B3GALNT2, TCF12, FLRT2, AC013267.1, FAM167A, RCVRN, RPS3AP44, SFXN3, KANK3, MAML3, PLPP4, PAPOLA, TMIE, RGS14,
HSP90AB3P, NOL11, SLC27A4, PZP2P, TMEM116, TARM1, ZNF585B, WNT2B, ACP6, RP5-864K19.6, NDUFB4P11, MICAL1, MTA1, RNF181, ZNF438, CCDC60, RP11-492D6.3, TDP1, SRGAP2D, AP2A2, PHYHIPL, OR7E59P, STK31, SH2D7, UFC1,
AOC1, BAMBI, HDAC11, WEE2, CMC2, TPGS2, NXT2, RNF170, AC004386.4, SCFD2, INKA2, FASLG, PWWP2B, TNIP3, UQCC4, OR7E162P, ADGRF2P, KCNJ6, SOX13, EMID1, AMZ1, GPR15LG, NLRP11, CA5BP1, FAM9A,
CD300E, ZNF677, TCEAL1, RPL27AP5, UFSP2, SPOPL, CABP1, IRS1, PLEKHM3, RP11-208P4.1, LYPLA1, RPS10P2, CCDC74A, CLDN10, TOMM20, PRR34, TAF12, DBI, SLC16A2, RP11-12A20.7, CTNNA2, TXN, INTS12, PLPP6, SKA3,
NOSTRIN, UBTFL11, MAN2B1, ZNF503, NLRP8, CTD-2192J16.22, CFAP95, NCAN, UQCC2, GABRA2, MAP3K1, IDH3G, CASP9, RAVER2, LAGE3, WDR54, GALNT17, FAAP24, RP11-290L7.5, PMP2, CTD-2194F4.2, SERTAD4BP, MB, ANKRD54, MOCS3,
LYPD1, ATOSB, TONSL, SIM1, DLG5, SLC5A12, NDUFA5, WIPF1, VPS41, PDLIM4, CCDC106, TRIM26, ERLN, AC079248.1, RP3-499B10.3, PYURF, NPAP1P3, NIPSNAP1, SSBP4, HRC, AC008565.1, PHLPP1, POLR3F, PTGIS, EMILIN1,
POLR2M, RP11-2I17.1, COMMD3, SMNDC1, SH3KBP1, TYW1, ATP6V0C, ULK4, ITGB6, CCSAP, LILRA5, RBM47, IER3IP1, BCAS3, TREML2, FBH1, MUC15, FBXW10, TMEM62, ABCD2, OR7A17, MEX3C, MTCYBP18, GABRB2, CIBAR2,
MIB1, MRPS31, INSYN2A, KRT10, GABRA4, IFIT1, CMB9-22P13.1, HECW1, NUAK2, ERICH5, SMIM12, TRIP4, UGT1A7, MORC2, WDR91, RP11-713H12.2, DCAF8L2, KLK2, HOXD1, PDCD6IPP2, PTTG1IP, HLX, GRK3, TEAD3, EIF5B
